Compound: PD 173074
Species: Homo sapiens
Database: DSigDB
Evidence: PubChem bioassay activity

Targets (7):
- ATXN2 (ataxin 2): Potency 8.9125 uM
- IDH1 (isocitrate dehydrogenase (NADP(+)) 1): Potency 16.3601 uM
- MDM2 (MDM2 proto-oncogene)
- MDM4 (MDM4 regulator of p53)
- MITF (melanocyte inducing transcription factor)
- SLC5A7 (solute carrier family 5 member 7)
- YES1 (YES proto-oncogene 1, Src family tyrosine kinase): Potency 9.7232 uM
